# thalamic eminence

Organism: Danio rerio
Source: Alliance of Genome Resources curated wild-type expression
Aspect: zebrafish anatomy

Part of the forebrain that is ventral to the ventral thalamus and dorsal to the preoptic area. See page 44 of the Atlas of Early Zebrafish Brain Development.

Genes expressed here (27):
- grm8a (glutamate metabotropic receptor 8a): (Larval:Day 5, RNA in situ) PMID:23047810
- nr4a2b (nuclear receptor subfamily 4, group A, member 2b): (Larval:Protruding-mouth, RNA in situ) PMID:18822380
- grm2a (glutamate metabotropic receptor 2a): (Larval:Day 5, RNA in situ) PMID:23047810
- grm5b (glutamate metabotropic receptor 5b): (Larval:Day 5, RNA in situ) PMID:23047810
- mir454a (microRNA 454a): (Larval:Day 5, RNA in situ) PMID:17711588
- dbx1a (developing brain homeobox 1a): (Larval:Protruding-mouth, RNA in situ) PMID:21688347
- mir219.1: (Larval:Day 5, RNA in situ) PMID:17711588
- eomesa (eomesodermin homolog a): (Hatching:Long-pec, RNA in situ) PMID:18181142; (Larval:Protruding-mouth, RNA in situ) PMID:18181142
- her15.1 (hairy and enhancer of split-related 15, tandem duplicate 1): (Larval:Protruding-mouth, RNA in situ) PMID:21688347
- cdh23 (cadherin related 23): (Larval:Day 4, RNA in situ) PMID:22977299
- arxa (aristaless related homeobox a): (Larval:Protruding-mouth, RNA in situ) PMID:26337422
- dre-mir-153a (microRNA 153a): (Larval:Day 5, RNA in situ) PMID:17711588
- prkcbb (protein kinase C, beta b): (Larval:Protruding-mouth, RNA in situ) PMID:29341136; (Larval:Day 5, RNA in situ) PMID:29341136
- dre-mir-222 (microRNA 222): (Larval:Day 5, RNA in situ) PMID:17711588; (Adult, RNA in situ) PMID:17711588
- th (tyrosine hydroxylase): (Larval:Protruding-mouth, immunohistochemistry) PMID:18822380
- dre-mir-221 (microRNA 221): (Larval:Day 5, RNA in situ) PMID:17711588
- chl1a (cell adhesion molecule L1 like a): (Larval:Protruding-mouth, RNA in situ) PMID:32902807; (Hatching:Long-pec, RNA in situ) PMID:32902807; 1 more
- grm7p: (Larval:Protruding-mouth, RNA in situ) PMID:23047810; (Larval:Day 5, RNA in situ) PMID:23047810
- htr2cl1 (5-hydroxytryptamine (serotonin) receptor 2C, G protein-coupled-like 1): (Hatching:Long-pec, RNA in situ) PMID:22521866
- her4.2 (hairy-related 4, tandem duplicate 2): (Larval:Protruding-mouth, RNA in situ) PMID:21688347
- rxfp3.2b (relaxin family peptide receptor 3.2b): (Larval:Day 4, RNA in situ) PMID:24147554
- syn3 (synapsin III): (Pharyngula:Prim-15, RNA in situ) PMID:25239370
- grm8b (glutamate metabotropic receptor 8b): (Larval:Day 5, RNA in situ) PMID:23047810; (Larval:Protruding-mouth, RNA in situ) PMID:23047810
- grm2b (glutamate metabotropic receptor 2b): (Larval:Day 5, RNA in situ) PMID:23047810
- mir92b (microRNA 92b): (Larval:Day 5, RNA in situ) PMID:17711588
- syn1 (synapsin I): (Larval:Protruding-mouth, RNA in situ) PMID:25239370
- nxph1 (neurexophilin 1): (Larval:Protruding-mouth, RNA in situ) PMID:21688347

Identifier: ZFA:0007010
Synonyms: eminentia thalami
Parent terms: is a anatomical entity; is a multi-tissue structure; part of forebrain
